# CCR4 chemokine receptor binding (GO:0031729)

Organism: Homo sapiens
Source: miEAA, GO Annotations indirect mature

microRNAs (48):
hsa-let-7g-3p hsa-miR-106a-5p hsa-miR-106b-5p hsa-miR-125a-5p hsa-miR-146a-5p hsa-miR-17-5p hsa-miR-186-3p hsa-miR-20a-5p hsa-miR-20b-5p hsa-miR-214-3p hsa-miR-302a-3p hsa-miR-302b-3p hsa-miR-302c-3p hsa-miR-302d-3p hsa-miR-302e hsa-miR-372-3p hsa-miR-373-3p hsa-miR-4438 hsa-miR-4640-5p hsa-miR-4726-5p hsa-miR-4731-5p hsa-miR-4735-5p hsa-miR-4775 hsa-miR-5089-5p hsa-miR-512-3p
hsa-miR-519d-3p hsa-miR-520a-3p hsa-miR-520b-3p hsa-miR-520c-3p hsa-miR-520d-3p hsa-miR-520e-3p hsa-miR-520g-3p hsa-miR-520h hsa-miR-526b-3p hsa-miR-5589-5p hsa-miR-590-3p hsa-miR-619-5p hsa-miR-6504-3p hsa-miR-6506-5p hsa-miR-6508-3p hsa-miR-6512-3p hsa-miR-6720-5p hsa-miR-6807-5p hsa-miR-6849-3p hsa-miR-6853-5p hsa-miR-7151-3p hsa-miR-93-5p hsa-miR-98-5p
